# Gcfc2 (GC-rich sequence DNA binding factor 2)

Organism: Mus musculus
Source: TFLink, small-scale evidence

Targets (1):
- Egfr (epidermal growth factor receptor): inferred by curator [TRRUST]; PMID 8494791, 29087512
